decreased immature b cell number
Mus musculus (genes given as human orthologs), Harmonizome dataset MPO Gene-Phenotype Associations

reduced number of the cells of the B lymphocyte lineage that have undergone VDJ rearrangement of the heavy chain and V-J rearrangement of the light chain; these cells express IgM on the cell surface but have not yet been selected for self-reactivity (Mammalian Phenotype Ontology, MP_0008215)

Link: http://www.informatics.jax.org/searches/Phat.cgi?id=MP:0008215
Set type: phenotype
Association: gene-phenotype associations from phenotyping studies of knockout mice
Measurement: association by various assays depending on phenotype

Genes (75):
ABL1, AKAP13, ARID3A, ATM, ATP11C, BCL2, BCL3, BIRC3, BLNK, BMAL1, BST1, BTK, CARD11, CBFA2T3, CD22, CD79A, CD79B, COMMD3-BMI1, CREBBP, CXCR4, CYCS, CYLD, DCLRE1C, DLK1, ERG,
ESR1, EWSR1, FAS, FNIP1, GON4L, HAX1, IGHM, IGKC, IKZF1, IL2RG, IL7R, JAK3, KAT6A, LTA, LYN, MDM2, MSI2, MTOR, MTSS1, NFKB2, NFKBIA, NPY1R, PAX5, PIK3R1, PLCG2,
POU2AF1, PRKDC, PTPN2, RAD50, RAG1, RAG2, RNF8, SERPINI2, SH2D1A, SH3BP2, SOX4, SPNS2, SPPL2A, ST6GAL1, SYK, TCF12, TCF3, TNFRSF13C, TNFSF11, TNFSF13B, TRAF2, TRAF6, TWSG1, XRCC6, ZBTB1
